Organism: Homo sapiens
Source: Enrichr library Rummagene kinases
Set type: gene sets mined from supplementary tables of open-access papers
Resource: https://rummagene.com/

Genes (53):
AASS ACSM5 AKAP13 AKT3 ANPEP APOC1 APOLD1 B3GALNT1 BCL2A1 BIRC3 BRD2 CBLL1 CBLL2 CCDC88B CCDC97 CCNB1 CCND1 CENATAC CHRNE CPEB1 CREM ENPP3 FAM177A1 GATA2 GCLM
GIMAP6 GYPA GYPB GYPE HBB HBD IL4I1 LGALS2 LRIG1 LY6H NDUFA8 NFKB1 NR3C1 P2RY14 PPP2R2B PRMT9 PRR11 PTPRN RAB42 RGS5 SGMS2 SGSM2 SLC25A44 SLC40A1 SNX24
STAT1 TRAF5 ZFP30

Set: PMC4430703-leu2014331x15.xlsx-Sup Table S13-DDR genes-Unnamed 8 DDR1
Study: PMC4430703
